Organism: Pseudomonas aeruginosa PAO1
Source: Gene Ontology annotations
Aspect: molecular function
Evidence codes: IBA biological aspect of ancestor; IDA direct assay; IEA electronic annotation; IMP mutant phenotype

Genes annotated directly (1):
- PA0845 (neutral ceramidase): enables, IMP PMID:10593963; IDA PMID:9603946; IEA; IBA

GO term: N-acylsphingosine amidohydrolase activity
Catalysis of the reaction: an N-acylsphing-4-enine + H2O = a fatty acid + sphing-4-enine.
Identifier: GO:0017040
Parent terms: is a hydrolase activity, acting on carbon-nitrogen (but not peptide) bonds, in linear amides
